Gene list: arachidonic acid metabolism
Species: Homo sapiens
Database: Harmonizome dataset KEGG Pathways
Description: The chemical reactions and pathways involving arachidonic acid, a straight chain fatty acid with 20 carbon atoms and four double bonds per molecule. Arachidonic acid is the all-Z-(5,8,11,14)-isomer. (Gene Ontology, GO_0019369)
Link: http://www.genome.jp/kegg/pathway/hsa/hsa00590.html
Set type: pathway
Association: protein-pathway associations from curated pathways
Measurement: association by literature curation

Genes (51):
- PTGES (prostaglandin E synthase)
- GPX3 (glutathione peroxidase 3)
- LTC4S (leukotriene C4 synthase)
- PLA2G4A (phospholipase A2 group IVA)
- PTGS2 (prostaglandin-endoperoxide synthase 2)
- CYP2E1 (cytochrome P450 family 2 subfamily E member 1)
- CYP2C9 (cytochrome P450 family 2 subfamily C member 9)
- PLA2G2F (phospholipase A2 group IIF)
- CYP2C8 (cytochrome P450 family 2 subfamily C member 8)
- CYP4A11 (cytochrome P450 family 4 subfamily A member 11)
- ALOX12 (arachidonate 12-lipoxygenase, 12S type)
- CYP2B6 (cytochrome P450 family 2 subfamily B member 6)
- GPX1 (glutathione peroxidase 1)
- PLA2G2E (phospholipase A2 group IIE)
- CYP2C19 (cytochrome P450 family 2 subfamily C member 19)
- PTGDS (prostaglandin D2 synthase)
- CYP2J2 (cytochrome P450 family 2 subfamily J member 2)
- ALOX15 (arachidonate 15-lipoxygenase)
- GPX6 (glutathione peroxidase 6)
- PTGIS (prostaglandin I2 synthase)
- GPX5 (glutathione peroxidase 5)
- CYP2C18 (cytochrome P450 family 2 subfamily C member 18)
- CYP4A22 (cytochrome P450 family 4 subfamily A member 22)
- CYP2U1 (cytochrome P450 family 2 subfamily U member 1)
- GPX2 (glutathione peroxidase 2)
- PLA2G3 (phospholipase A2 group III)
- PLA2G5 (phospholipase A2 group V)
- PLA2G2A (phospholipase A2 group IIA)
- PLA2G12A (phospholipase A2 group XIIA)
- PLA2G10 (phospholipase A2 group X)
- PLA2G2D (phospholipase A2 group IID)
- ALOX5 (arachidonate 5-lipoxygenase)
- CBR3 (carbonyl reductase 3)
- ALOX12B (arachidonate 12-lipoxygenase, 12R type)
- LTA4H (leukotriene A4 hydrolase)
- DHRS4 (dehydrogenase/reductase 4)
- CYP4F2 (cytochrome P450 family 4 subfamily F member 2)
- ALOX15B (arachidonate 15-lipoxygenase type B)
- PLA2G1B (phospholipase A2 group IB)
- PLA2G6 (phospholipase A2 group VI)
- PTGES2 (prostaglandin E synthase 2)
- PLA2G12B (phospholipase A2 group XIIB)
- AKR1C3 (aldo-keto reductase family 1 member C3)
- TBXAS1 (thromboxane A synthase 1)
- PTGS1 (prostaglandin-endoperoxide synthase 1)
- CBR1 (carbonyl reductase 1)
- GGT1 (gamma-glutamyltransferase 1)
- GPX4 (glutathione peroxidase 4)
- GPX7 (glutathione peroxidase 7)
- CYP4F3 (cytochrome P450 family 4 subfamily F member 3)
- EPHX2 (epoxide hydrolase 2)
